GO term: primitive streak formation
Species: Macaca mulatta
Database: Gene Ontology annotations
Description: The developmental process pertaining to the initial formation of the primitive streak from unspecified parts. The primitive streak is a ridge of cells running along the midline of the embryo where the mesoderm ingresses. It defines the anterior-posterior axis.
Identifier: GO:0090009
Parent terms: is a anatomical structure formation involved in morphogenesis; part of gastrulation with mouth forming second; part of anterior/posterior axis specification
Aspect: biological process
Evidence codes: IEA electronic annotation

Genes annotated directly (3):
- ZIC3 (Zic family member 3): involved in, IEA
- LHX1 (LIM homeobox 1): involved in, IEA
- PRICKLE1 (prickle planar cell polarity protein 1): involved in, IEA
